retinal coloboma
Homo sapiens, Harmonizome dataset HPO Gene-Disease Associations

A notch or cleft of the retina. (Human Phenotype Ontology, HP_0000480)

Link: http://compbio.charite.de/hpoweb/showterm?id=HP:0000480
Set type: phenotype
Association: gene-phenotype associations by mapping disease genes to disease phenotypes
Measurement: association by data aggregation

Genes (52):
MKS1 RPGRIP1L ZNF423 CLDN19 SALL4 CHD7 PTEN CHN1 BCOR TFAP2A LRP2 HHAT TBX22 TMEM237 TMEM231 KMT2D C12orf57 WASHC5 RS1 ACTB TMEM67 AHI1 CASK CCDC22 PORCN
NAA10 INPP5E TBC1D20 B3GLCT CRYBA4 CC2D2A CEP41 PIGL SALL1 BMP4 ACTG1 KDM6A RAB3GAP1 SEMA3E YAP1 VSX2 RAB18 PAX2 TMEM216 AKT1 RAB3GAP2 NMNAT1 TMEM114 CEP290 SIX6
FGF3 TMEM138
